# PE(P-16:0e/0:0)

Organism: Homo sapiens
Source: Harmonizome dataset HMDB Metabolites of Enzymes
Set type: metabolite
Association: protein-metabolite associations by manual literature curation
Measurement: association by literature curation

Genes (30):
ATP8A1, ATP11B, PLD4, CEPT1, ATP8A2, PISD, ATP8B3, PLD1, ATP9A, PLTP, ATP8B4, PLD2, ATP10D, PLSCR2, ATP8B2, ATP10B, PEBP1, SELENOI, ATP11C, PLD3, ATP11A, PLSCR1, PEBP4, ATP10A, NAPEPLD,
ABHD4, PLSCR5, ATP8B1, PLSCR3, PLSCR4

Link: http://www.hmdb.ca/metabolites/HMDB11152
